microRNA set: GO0050771 negative regulation of axonogenesis
Species: Rattus norvegicus
Database: miEAA, miRWalk GO mature

microRNAs (3):
- rno-miR-132-3p
- rno-miR-21-5p
- rno-miR-494-3p
